# SB 204741

Organism: Homo sapiens
Source: Probes & Drugs

Targets (33):
- ADRA1A (adrenoceptor alpha 1A): biochemical pActivity 6.0
- ADRA2C (adrenoceptor alpha 2C): biochemical pActivity 6.0
- BLM (BLM RecQ like helicase): biochemical pActivity 4.55
- CHRM1 (cholinergic receptor muscarinic 1): biochemical pActivity 4.8
- CYP1A2 (cytochrome P450 family 1 subfamily A member 2): biochemical pActivity 5.3
- CYP2C19 (cytochrome P450 family 2 subfamily C member 19): biochemical pActivity 5.5
- CYP2C9 (cytochrome P450 family 2 subfamily C member 9): biochemical pActivity 5.6
- CYP2D6 (cytochrome P450 family 2 subfamily D member 6 (gene/pseudogene)): biochemical pActivity 4.4
- CYP3A4 (cytochrome P450 family 3 subfamily A member 4): biochemical pActivity 4.9
- FFP: biochemical pActivity 4.1
- HIF1A (hypoxia inducible factor 1 subunit alpha): biochemical pActivity 4.9
- HTR2A (5-hydroxytryptamine receptor 2A): biochemical pActivity 5.3
- HTR2B (5-hydroxytryptamine receptor 2B): antagonist; biochemical pActivity 6.9
- HTR2C (5-hydroxytryptamine receptor 2C): antagonist; biochemical pActivity 5.6
- KMT2A (lysine methyltransferase 2A): biochemical pActivity 4.88
- LEF: biochemical pActivity 4.6
- LMNA (lamin A/C): biochemical pActivity 5.2
- MAPK1 (mitogen-activated protein kinase 1): biochemical pActivity 4.5
- MAPT (microtubule associated protein tau): biochemical pActivity 4.85
- MEN1 (menin 1): biochemical pActivity 4.88
- NFO: biochemical pActivity 4.65
- NPC1 (NPC intracellular cholesterol transporter 1): biochemical pActivity 5.14
- NPSR1 (neuropeptide S receptor 1): biochemical pActivity 6.0
- PHKA2 (phosphorylase kinase regulatory subunit alpha 2): biochemical pActivity 4.8
- PKM (pyruvate kinase M1/2): biochemical pActivity 4.8
- PTPN11 (protein tyrosine phosphatase non-receptor type 11): biochemical pActivity 5.1
- RAB9A (RAB9A, member RAS oncogene family): biochemical pActivity 5.19
- RECQL (RecQ like helicase): biochemical pActivity 6.55
- RORC (RAR related orphan receptor C): biochemical pActivity 4.7
- SMN1 (survival of motor neuron 1, telomeric): biochemical pActivity 5.0
- THPO (thrombopoietin): biochemical pActivity 5.8
- TP53 (tumor protein p53): biochemical pActivity 4.8
- TSHR (thyroid stimulating hormone receptor): biochemical pActivity 4.4
